Organism: Macaca mulatta
Source: Gene Ontology annotations
Aspect: biological process
Evidence codes: IEA electronic annotation

Genes annotated directly (1):
- VPS54 (VPS54 subunit of GARP complex): involved in, IEA

GO term: post-embryonic forelimb morphogenesis
The process, occurring after embryonic development, by which the anatomical structures of the forelimb are generated and organized. The forelimbs are the front limbs of an organism.
Identifier: GO:0035128
Parent terms: is a post-embryonic limb morphogenesis; is a forelimb morphogenesis
